Organism: Homo sapiens
Source: Human Reference Atlas ASCT+B tables
Organ: bonemarrow pelvis
References: DOI: 10.1002/jcla.20001

Gene markers (7):
- CD19 (CD19 molecule)
- CD27 (CD27 molecule)
- CD82 (CD82 molecule)
- IGHA1 (immunoglobulin heavy constant alpha 1)
- IGHG1 (immunoglobulin heavy constant gamma 1 (G1m marker))
- MS4A1 (membrane spanning 4-domains A1)
- SELL (selectin L)

Protein markers (8):
CD10-, CD19+, CD20+, CD21+, CD24+/lo, CD27-, CD38+/lo, IgD+

Cell type: memory B cell, bonemarrow pelvis
Located in: Bone marrow
